Organism: Homo sapiens
Source: miEAA, MNDR precursor

microRNAs (129):
hsa-let-7a-1, hsa-let-7a-2, hsa-let-7a-3, hsa-let-7b, hsa-let-7f-1, hsa-mir-1-1, hsa-mir-1-2, hsa-mir-101-1, hsa-mir-101-2, hsa-mir-103a-1, hsa-mir-103a-2, hsa-mir-103b-1, hsa-mir-103b-2, hsa-mir-105-1, hsa-mir-105-2, hsa-mir-1233-1, hsa-mir-1233-2, hsa-mir-124-1, hsa-mir-124-2, hsa-mir-124-3, hsa-mir-125b-1, hsa-mir-125b-2, hsa-mir-128-1, hsa-mir-128-2, hsa-mir-1285-1,
hsa-mir-1285-2, hsa-mir-129-1, hsa-mir-129-2, hsa-mir-1302-1, hsa-mir-1302-2, hsa-mir-1302-3, hsa-mir-1302-4, hsa-mir-1302-5, hsa-mir-1302-6, hsa-mir-1302-7, hsa-mir-1302-8, hsa-mir-133a-1, hsa-mir-133a-2, hsa-mir-135a-1, hsa-mir-135a-2, hsa-mir-138-1, hsa-mir-138-2, hsa-mir-148b, hsa-mir-153-1, hsa-mir-153-2, hsa-mir-155, hsa-mir-15a, hsa-mir-16-1, hsa-mir-181a-1, hsa-mir-181a-2,
hsa-mir-181b-1, hsa-mir-181b-2, hsa-mir-194-1, hsa-mir-194-2, hsa-mir-196a-1, hsa-mir-196a-2, hsa-mir-199a-1, hsa-mir-199a-2, hsa-mir-21, hsa-mir-218-1, hsa-mir-218-2, hsa-mir-24-1, hsa-mir-24-2, hsa-mir-26a-1, hsa-mir-26a-2, hsa-mir-29b-1, hsa-mir-30c-1, hsa-mir-30c-2, hsa-mir-3130-1, hsa-mir-3130-2, hsa-mir-3179-1, hsa-mir-3179-2, hsa-mir-3179-3, hsa-mir-320b-1, hsa-mir-320b-2,
hsa-mir-320c-1, hsa-mir-320c-2, hsa-mir-320d-1, hsa-mir-320d-2, hsa-mir-329-1, hsa-mir-329-2, hsa-mir-376a-1, hsa-mir-376a-2, hsa-mir-378d-1, hsa-mir-378d-2, hsa-mir-450a-1, hsa-mir-450a-2, hsa-mir-509-1, hsa-mir-509-2, hsa-mir-509-3, hsa-mir-512-1, hsa-mir-512-2, hsa-mir-513a-1, hsa-mir-513a-2, hsa-mir-514a-1, hsa-mir-514a-2, hsa-mir-514a-3, hsa-mir-515-1, hsa-mir-515-2, hsa-mir-516a-1,
hsa-mir-516a-2, hsa-mir-516b-1, hsa-mir-516b-2, hsa-mir-518a-1, hsa-mir-518a-2, hsa-mir-519a-1, hsa-mir-519a-2, hsa-mir-521-1, hsa-mir-521-2, hsa-mir-526a-1, hsa-mir-526a-2, hsa-mir-548a-1, hsa-mir-548a-2, hsa-mir-548a-3, hsa-mir-548d-1, hsa-mir-548d-2, hsa-mir-550a-1, hsa-mir-550a-2, hsa-mir-550a-3, hsa-mir-550b-1, hsa-mir-550b-2, hsa-mir-7-1, hsa-mir-7-2, hsa-mir-7-3, hsa-mir-9-2,
hsa-mir-9-3, hsa-mir-941-1, hsa-mir-941-3, hsa-mir-941-4

microRNA set: Non-hodgkin lymphoma
